GO term: intracellular sterol transport
Species: Sus scrofa
Database: Gene Ontology annotations
Description: The directed movement of sterols within cells.
Identifier: GO:0032366
Parent terms: is a sterol transport; is a intracellular lipid transport
Child terms with annotated genes: intracellular cholesterol transport (24)
Aspect: biological process
Evidence codes: IBA biological aspect of ancestor; IEA electronic annotation

Genes annotated directly (3):
- ARV1 (ARV1 homolog, fatty acid homeostasis modulator): involved in, IEA
- GRAMD1B (GRAM domain containing 1B): involved in, IBA
- GRAMD1C (GRAM domain containing 1C): involved in, IBA

Further genes annotated to more specific terms (22):
- ABCA1 (ATP binding cassette subfamily A member 1)
- ABCG1 (ATP binding cassette subfamily G member 1)
- DCTN1 (dynactin subunit 1)
- LDLR (low density lipoprotein receptor)
- LDLRAP1 (low density lipoprotein receptor adaptor protein 1)
- NPC1 (NPC intracellular cholesterol transporter 1)
- NPC2 (NPC intracellular cholesterol transporter 2)
- OSBP (oxysterol binding protein)
- OSBPL1A (oxysterol binding protein like 1A)
- PIP4K2A (phosphatidylinositol-5-phosphate 4-kinase type 2 alpha)
- RAB11A (RAB11A, member RAS oncogene family)
- RELCH (RAB11 binding and LisH domain, coiled-coil and HEAT repeat containing)
- RILP (Rab interacting lysosomal protein)
- SERAC1 (serine active site containing 1)
- STAR (steroidogenic acute regulatory protein)
- STARD4 (StAR related lipid transfer domain containing 4)
- TPCN2 (two pore segment channel 2)
- TSPO2 (translocator protein 2)
- VPS4A (vacuolar protein sorting 4 homolog A)
- VPS51 (VPS51 subunit of GARP complex)
- VPS53 (VPS53 subunit of GARP complex)
- VPS54 (VPS54 subunit of GARP complex)
